GO term: Rad17 RFC-like complex
Species: Danio rerio
Database: Gene Ontology annotations
Description: A pentameric protein complex related to replication factor C, which loads a trimeric complex of checkpoint proteins (known as the checkpoint clamp or 9-1-1 complex) onto DNA at damage sites; functions in DNA damage cell cycle checkpoints. In Schizosaccharomyces pombe the subunits are known as Rad17, Rfc2, Rfc3, Rfc4, and Rfc5, while in Saccharomyces cerevisiae the subunits are known as Rad24p, Rfc2p, Rfc3p, Rfc4p, and Rfc5p.
Identifier: GO:0031389
Synonyms: Rad17-RFC; Rad17-RLC; Rad24p RFC-like complex; RFC (Rad17)
Parent terms: is a protein-containing complex; part of chromosome
Aspect: cellular component
Evidence codes: IBA biological aspect of ancestor; IEA electronic annotation

Genes annotated directly (1):
- rad17 (RAD17 checkpoint clamp loader component): part of, IEA; IBA
